Organism: Homo sapiens
Source: miEAA, NPInter mature

microRNAs (2):
- hsa-miR-129-5p
- hsa-miR-186-3p

microRNA set: PTPRG-AS1
